GO term: convergent extension
Species: Drosophila melanogaster
Database: Gene Ontology annotations
Description: The morphogenetic process in which an epithelium narrows along one axis and lengthens in a perpendicular axis.
Identifier: GO:0060026
Parent terms: is a morphogenesis of an epithelium
Child terms with annotated genes: convergent extension involved in gastrulation (6)
Aspect: biological process
Evidence codes: IEA electronic annotation; IGI genetic interaction

Genes annotated directly (3):
- Toll-6 (Toll-6): involved in, IGI with Tollo, 18w PMID:25363762; IEA
- Tollo (tollo): involved in, IGI with Toll-6, 18w PMID:25363762; IEA
- 18w (18 wheeler): involved in, IGI with Tollo, 18w PMID:25363762

Further genes annotated to more specific terms (6):
cta Ggamma1 smog hop upd1 Gbeta13F
